Organism: Homo sapiens
Source: Harmonizome dataset GO Biological Process Annotations 2015
Set type: biological process

Genes (227):
SYTL1, AP1M1, DOC2A, PDCD6IP, CHMP6, VTI1A, FABP9, SYT13, STXBP1, SNAP25, SNX4, SNX11, EEA1, AP2S1, CAV2, GOSR2, PRKCI, CHMP1B, SRPX, RAB3A, MYO7A, SEC22A, AP1G1, SHROOM2, PAFAH1B1,
SAR1B, YKT6, P2RX7, SYT8, STX6, SEC31A, SNX18, DOC2B, TBPL1, PTPRN, RAB7A, RPH3A, RAB39A, VAPB, PLA2G3, DAB2, MITD1, C2CD5, SNX5, ABCA1, SYT1, RAB29, SYT3, TMF1, VTI1B,
SYP, ASIP, STX8, AP3D1, RAB8A, SEC24B, SNX10, DLG4, STX5, LYST, SYT12, BET1, NSG2, BLOC1S5, COPG1, STX7, NBEAL2, LRSAM1, TSNARE1, ZNF385A, PIK3C2A, CAV1, SNX9, COPB2, AGFG1,
ARCN1, SNAP29, SNAP91, TBC1D20, SRGN, STX11, SYT6, WASL, TC2N, SPACA1, VTA1, CHMP5, TSG101, SNX33, SYT7, SNAP47, VAMP1, STX4, S100A10, STX12, TMED10, VAMP5, TYRP1, IRAG2, MYO18A,
USO1, SEC23A, SNX12, SYT5, SERPINE2, PICALM, RAB20, SNX1, SYT2, PMEL, STX1A, KNL1, SEC23IP, C2CD4B, SEC13, CADPS, CALY, BLOC1S1, C2CD4A, RAB38, CD34, SEC24C, F2R, FNBP1L, NECTIN2,
SNX6, FCHO2, TMED9, SNX8, GBF1, COPA, AQP1, BCL2, SYT11, SNX19, RPH3AL, CHMP4A, VAPA, SAMD9L, ALS2, STX10, STX16, SEC16B, SYTL3, RAB8B, ZDHHC15, GPR143, DYSF, AP3B1, SEC22C,
TMED2, RAB9A, CHMP2A, RBSN, STX19, ZFYVE16, SYTL5, SNX32, SYTL4, SNX30, SNX3, FBXO5, VPS4A, NKD2, ARF1, CHMP2B, BLOC1S4, EPS15, KIF13A, SEC16A, COPE, VAMP7, SNAP23, RAB32, PREB,
VAMP3, SNX7, HIP1, VPS4B, TXNDC8, CUL3, F2RL3, VAMP8, STX1B, VAMP2, SNX2, SYTL2, FCHO1, RAB9B, RAB14, ANXA2, COPZ1, ARFGAP1, KLHL12, STX17, NSG1, SEC24A, PLEKHF1, CORO1A, BLOC1S6,
ZPBP2, SEC24D, GNAI3, SYT16, RAB34, ZPBP, SORT1, SYT9, SYT4, VPS33B, VAV3, CHMP4B, CLINT1, ANKFY1, COPB1, SYT17, STX2, CREB1, DTNBP1, SNAPIN, SYT10, BLOC1S3, SYT14, STX3, UNC13A,
GOLPH3, BLOC1S2

Gene set: vesicle organization
A process that is carried out at the cellular level which results in the assembly, arrangement of constituent parts, or disassembly of a vesicle. (Gene Ontology, GO_0016050)
Link: http://amigo.geneontology.org/amigo/term/GO:0016050
